Organism: Homo sapiens
Source: ChEA3 tissue library, heart
Content: genes co-expressed with the factor in samples of this tissue

Co-expressed genes (300):
CLEC11A, COL3A1, DACT2, SLIT3, CBX6, PLXNB2, TRANK1, KIRREL1, EMILIN1, PIK3R2, LAMB3, B3GNT9, COL14A1, CHD3, CD248, FBLN2, COL6A2, TBX18, FAM20C, SUSD2, CLDN15, SLC38A10, CDC42EP5, PRG4, CUL7,
SIGMAR1, MELTF, BICDL1, VASN, C17orf100, MAN2B1, CDC25B, CTDSP2, C1QTNF6, EVA1B, ZNF469, SEC16A, TM9SF1, LGALS2, TIMP1, AP2A1, PPIB, SMAD3, PCNX3, TBC1D16, GLIS1, LRRC41, GLTPD2, PTGES, SARDH,
LRP1, TMSB10, H6PD, RAB7B, IQCE, COL5A1, RRBP1, PCDHGB4, AADAC, CANT1, ERGIC3, HSPG2, SDF4, PPL, MARVELD1, IGFBP4, TMEM115, EXOC7, GAS1, TRNP1, TWIST2, PCED1A, SFRP5, MN1, RUSF1,
TNFRSF1A, SUFU, XPNPEP1, ITLN1, LAMB1, ADAMTS8, COL6A1, CYP26B1, LAMA5, SCARF2, SPON2, STAT6, GJD3, CIC, ATP7B, KLHL22, IGFBP6, RAB33A, SSR2, PALM, NDN, AHRR, VPS16, IP6K1, RPN1,
ABL1, EVC, SND1, AADACL4, PTGIS, SLC22A17, ATP13A1, GFPT2, LRRC17, ADGRA2, DIO1, TMEM37, CPZ, DDX49, PLOD1, NKD2, WBP1L, CYP2W1, FMOD, ISLR, SHOX2, TRAF3, SEPTIN9, MAP3K12, IDUA,
P4HB, MAGED1, HTRA1, OSR2, H2AJ, NAGLU, GALNT9, MXRA8, LDOC1, PMM1, ZNF497, SLC35E2B, LMAN2, HPS6, RARA, PLAGL1, TDO2, B3GALT6, GDF5, AK8, FBXO17, RABAC1, TBC1D9B, FKBP10, GLG1,
TM9SF4, PTPRS, ANKRD53, F10, IL17RE, CALHM2, MFAP4, SLC7A7, KCTD17, TRAM2, KDELR1, HNRNPUL1, KSR1, TNFRSF21, DOLK, GASK1A, SHC1, PFKL, NEK6, TSPAN4, STAMBPL1, SMG6, ABCA2, ADAMTS2, ALG12,
NELL1, CHPF, ELFN2, SSTR3, UNC5B, SUMF2, FAM32A, PRR15L, PTTG1IP, CYBA, NYNRIN, AHNAK2, PRR5, NXPH4, MLLT1, SCAMP4, TNS3, CRTAP, VIM, AKR7A2, COL5A2, MATN2, AAR2, PNMA1, SERPINE3,
TP53I11, RPS6KA4, ZC3HAV1L, AOX1, LY6E, CHSY1, ZNF512B, INTS5, SLC36A1, GDF10, USH1C, RPS5, SLC66A1, SLC6A4, COPG1, WNT2B, GLP2R, IRAK1, KIF7, HMCN1, CD276, ASXL1, CCDC71, TTYH3, GSTA1,
CERCAM, LAMC1, RIC8A, CTSL, WHRN, SMPD3, AGRN, PRR15, SKI, PHF19, MGRN1, PGLS, RAB36, ANKRD11, SYDE1, SARS1, RAB34, GPR158, EFEMP2, PRAF2, ANGPTL6, SEC13, XXYLT1, AP2S1, TMEM151A,
ENTREP2, TSPAN8, NRSN2, PRDX4, ALDH18A1, CCS, HDLBP, GRN, GPRC5A, RNPEP, IFT140, RBCK1, LRP5, SURF4, CACNA1G, ANKRD13B, KLF2P1, POGLUT2, HGF, PLK2, RAC2, SNAI2, TRIR, TSPAN5, MYO9B,
G6PD, FOXRED2, DCTD, NMBR, GJC2, RETREG2, NISCH, SFRP2, GSTA4, SGSH, GPC6, CAPN6, NCOA5, FAM171A1, YARS1, TADA3, UBTF, PI4KA, TYSND1, ABCC1, CLSTN3, QSOX1, NHERF4, LASP1, MEPCE

Transcription factor: OSR1 (odd-skipped related transcription factor 1)
